PMC5762897-41598 2017 18610 MOESM5 ESM.xlsx-MDA-MB-231 Versus SUM159-SUM159 Migratory Up-Regulated
Homo sapiens, Enrichr library Rummagene signatures

Study: PMC5762897
Set type: gene sets mined from supplementary tables of open-access papers
Resource: https://rummagene.com/

Labelled up (686):
HERC3 GFPT2 NUAK1 LRRFIP1 SMURF2 MRPS31 VTI1A TIPARP SLC7A2 HS3ST3B1 CDK14 EZR ULK1 SMAD7 SIK1 YIPF5 PTGS1 SYNPO RAP1GAP DUSP1 OSBPL5 ACOX3 SPATS2L MMGT1 TUBA1A
WNT9A CMTM4 MED15 EMP2 ABAT RAB11FIP2 MYO1D POLR3A FRMD3 ZNF208 NEIL2 DOCK5 DMBX1 MIGA1 SRPX SMIM3 SLC35C1 ZDHHC9 PPARD TRNP1 HIPK2 FOXC2 ATOX1 DLX2 TGM2
MYO9A DGKI LAMC2 IGF2BP2 AGFG2 ITGB3 DLC1 GAL PRKAR2A UBASH3B KPNA3 NAV2 AMMECR1 IVNS1ABP TBX18 ZNF99 ACTR3B RASGRP1 FLNB DMBT1 SMC2 SH3KBP1 DENND3 LOX ABI3BP
SH2D2A ESAM MRTFA CES1P1 RUMY4 PCDH1 IGF1R HIC1 WASF2 ZNF729 FLVCR2 EN2 TRMT10A IMPDH1 FOXC1 KIFAP3 ZFHX3 MCL1 HAPSTR1 ZNF365 PMEPA1 EPG5 FRMD6 ABR PDGFB
TCAF2 EFNB2 SLC9A1 DSP CAMSAP1 SRRD RNF2 MPRIP NOVA2 VLDLR SLC35F2 LRRC8C SLC45A3 LTBP1 ALG10 YJU2B TRMT1L CCDC80 HHAT ABLIM3 CNOT6 NDRG1 KANK1 ZNF91 GCC1
INSYN2B PIK3R1 NREP STX17 DNAJB5 FAM117B ZXDB ABCA1 PROSER2 PRR11 TRHDE BHLHE40 HOMER1 NCS1 PRDM1 KNL1 TMEM237 CSPG4 HMGXB3 COL4A2 KLF7 NFATC2 PAQR3 RSPRY1 TRIM35
CDH2 ARMC8 KIF3C SLC29A1 TYRO3 IL18R1 HIP1 KLF2 AOX1 NPTX2 FITM2 SCN9A LRRC8A COL5A1 TJP2 SAMTOR CTTNBP2 SYT1 PRSS3P2 PGM2L1 ENDOD1 POLRMT ATP8B1 USP24 RNF152
ALG10B SHROOM2 GDPD5 STX1A DCN DPP9 LIMS1 SMAD9 POLM AGPAT1 PACS1 DVL1P1 USP26 TIPE3 PDCD4 ATP11C CERS6 FNDC4 DNAJB2 SOX4 IKZF5 SORBS2 PGBD2 GCNT1 TACC1
PDPN SERPINE1 PTPRF DIXDC1 ITPRIP MAP2 ARHGEF28 NOL10 ARL6 TMED8 ALCAM PANX1 ABTB2 MRE11 TMBIM1 RTN2 ARFGEF1 RASL11B TMEM87B MIS18BP1 KLF6 STK32A SNX13 UBE4B TSC22D3
APOOL SGMS1 TMEM164 RWDD1 FBXL13 GPR87 KIF15 MFGE8 SHOC2 NIPAL3 KLF9 RELN HAUS2 DOCK9 CLN8 PAK1 FSTL3 LMNTD1 ATG4C SELENOW KRT7 GHRL OLFM2 SEMA7A PLPP4
TNFRSF11A MBOAT2 ARHGAP21 ITGA5 PXN NFIA RAB3B OSBPL10 HECW2 TANC2 KIF1B ZFP36L2 TBL1XR1 ENKUR FAM177A1 ADGRG6 NCOR2 TLE1 E2F7 HMGA1 LHFPL2 DUSP7 ZXDA CCSER2 LPCAT2
LRRC8B ROS1 FHL3 FZD8 HES7 SLC27A4 SPDL1 DLGAP4 ANKLE2 PRSS1 HOOK3 SIPA1L1 GNPNAT1 STK17B THBS1 POP1 POPDC3 MMP13 MT1X SLC30A3 LPP AMZ1 NDST1 TPM1 C5AR2
RUMY3 APBB2 PHLDB1 DUSP18 MAGI3 DNM3 BMP1 DVL1 CLPB BMF KATNAL1 ZNF704 ABLIM2 PSMD2 LHX1 CBLL2 PHKA1 TPST1 ELK3 BIRC3 COL8A1 PITRM1 MT2A ZDHHC6 ST6GALNAC3
DCLRE1B APPL2 NOTCH2 EFR3A ZMYND8 BPGM PFKP CNTNAP2 SERPINB5 TAGLN PPP1R21 FOXS1 PPARG JUNB SNAI2 BCL6 FOXP4 IL33R COPS8 DHRS2 NAV1 TNFAIP6 TCAF2C PTGR3 TOP2B
PARP2 HSF2BP MMD CCDC112 BMAL1 S100A16 SLC35G1 SERPINE2 ST3GAL4 GTF2IRD1 ATP13A2 CASP6 SRGAP1 CRTC1 GAN CBLL1 PPM1H CCN2 TSHZ3 KIF21A ITPR2 ZYG11B VAMP4 DCAF10 CFAP58
ZNF281 TBC1D19 CDC42EP1 ADCY7 GADD45A PLEC TGFBI RGS2 BMPR2 ROCK1 LMCD1 PDLIM7 NT5DC2 XKRX RUMY1 NCF2 RAP1A HIBADH ARL13B BACE1 ANKRD50 HEATR3 SLC41A1 CALD1 VPS50
SLC35B2 FERMT2 CD151 INSC ARHGEF10 CSRNP1 CEP170 BCL3 F3 FOXP1 FRA10AC1 AGO1 KDM7A SLC30A4 EEIG2 SIRPA SNAI1 NRP2 HS3ST3A1 ZBTB25 PDLIM4 DNER BIN1 NFXL1 SACS
OLAH FOXD1 CMTM3 ITGB1 GALNT15 CHST3 PGBD1 CTNNBIP1 XYLT1 PODXL ST3GAL1 NAGS UBAP2 STK16 EDN1 FGF2 AHNAK2 RAI14 IMPACT ZNF878 INPP5A CEP83 MET SIPA1L3 CDH18
CDK17 ADAM12 CHST11 USP31 PAPPA2 MIOS ZNF583 TLN2 KLHL18 CYTH1 FOXN3 PLEKHA1 CEP135 KLHL26 MTSS1 MYL2 SNRNP48 UTP20 SPOCK1 PRSS2 ZNF106 ITSN2 CLDN14 TAOK1 KCNG1
COL4A4 PPTC7 ANKH WNT5B SLC26A2 ITGAV TMTC1 YLPM1 SESTD1 AREL1 TRAK2 PLEK2 STON2 POU3F3 DSG2 MYADM SLC35E4 LFNG TTL PBX3 DACT1 AMTN PLCE1 KLF13 OSTF1
MAP3K2 NCK2 CCDC6 ACKR3 UHRF2 KIAA1549L NEDD9 HHIP SEMA3B LTBP2 ADAMTS9 RNF150 GRB10 KLF10 KCTD16 MYOM3 DKK1 POSTN SPSB1 SPRY4 HCLS1 RRP1B SON RPGR FOXQ1
ITGB5 MFAP3L TUFT1 TBC1D2B ADAM19 ZFP36 BTBD7 CAMK1 CAMK2N1 WNT7B HOMER2 MARCKSL1 GALNT10 AGO4 CCBE1 EDN2 PRSS3 ZNF107 SULT1E1 SPRYD7 STYX CEP128 RAPGEF1 ARHGAP31 TUBA4A
NEBL HTRA1 CADM3 TBX3 STARD13 MGLL SLC25A37 MICAL2 NAV3 FBN1 TSPAN14 SUGCT NT5E PTPRK GARRE1 DUSP23 ABHD2 QSOX1 OTOGL TTLL11 CIT FANCM YPEL2 ZC2HC1A SCG5
CES1 EPHB2 STEAP3 ASL ATF7IP FAM222B CYP20A1 RUMY2 GPAM PPP2R3A FOXO1 SCLT1 GADD45B NEMP2 SCRIB VGLL3 DGCR8 RCOR3 NRP1 PER1 ALKBH8 CDYL2 SYBU RASSF8 LIPG
SBNO1 FBLN5 MYO1E CLASP1 CRISPLD2 SYT7 PHLPP1 LIMK1 MYO10 HIP1R SNTA1 REPS2 ATL3 FKBP5 STK32C PCNX1 ID3 SLC46A3 JADE2 CDR2L LPXN IRS2 RALB TMEM59L PPP1R13L
ADAMTS7 DAAM1 SPRING1 WBP1L TCL1A ZPR1 DBN1 TNS1 MANBA LRRC40 MAP3K7CL MMP2 HECA FGD4 TCP11L1 TCF4 RAPH1 COL4A1 CERK TRIO NSRP1 LAMB3 KIF26B LDLRAD3 NUP205
CSF1R STK38L AP1M2 PELI1 GRPEL1 ARHGEF40 ZHX3 ADAMTS16 PRR5L SKIL CAPN2 AMOTL1 TSHZ1 AFAP1L1 MYORG CDK6 NADK2 TCHP SHANK2 B3GNT5 CDK9 SMIM29 EVL AKAP12 ARHGAP22
RAD18 NCKAP1 PIK3CA TTPAL FURIN SLC19A2 CCN4 SPOCD1 SPHK1 ADAMTS6 ID1
